TFIIF-class transcription factor complex binding
Saccharomyces cerevisiae S288C, Gene Ontology annotations

Binding to a general RNA polymerase II transcription factor belonging to the TFIIF complex, one of the factors involved in formation of the preinitiation complex (PIC) by RNA polymerase II.

Identifier: GO:0001096
Synonyms: TFIIF-class transcription factor binding
Parent terms: is a RNA polymerase II general transcription initiation factor binding
Aspect: molecular function
Evidence codes: IBA biological aspect of ancestor

Genes annotated directly (1):
- TFG1 (transcription factor IIF subunit TFG1): enables, IBA
